# osteogenesis imperfecta type 19

Organism: Xenopus tropicalis
Source: Alliance of Genome Resources disease annotations
Evidence codes: IEA electronic annotation

An osteogenesis imperfecta characterized by prenatal fractures and generalized osteopenia, with severe short stature in adulthood, variable scoliosis and pectal deformity, and marked anterior angulation of the tibia that has material basis in hemizygous mutation in MBTPS2 on chromosome Xp22.12.

Associated genes (1):
- mbtps2 (membrane bound transcription factor peptidase, site 2): implicated via orthology, IEA based on MBTPS2 (Hsa)

Identifier: DOID:0111847
Synonyms: OI19; osteogenesis imperfecta type XIX
Parent terms: is a X-linked recessive disease; is a osteogenesis imperfecta
